Organism: Homo sapiens
Source: Comparative Toxicogenomics Database

Therapeutic target genes (5):
- HIF1A (hypoxia inducible factor 1 subunit alpha): PMID 23065176
- MAPK1 (mitogen-activated protein kinase 1): PMID 22247605
- MAPK3 (mitogen-activated protein kinase 3): PMID 22247605
- SOD1 (superoxide dismutase 1): PMID 22247605
- SOD2 (superoxide dismutase 2): PMID 11121210, 20726721

Marker or mechanism genes (7):
- IL1B (interleukin 1 beta): PMID 11121210
- MIR122 (microRNA 122): PMID 32422326
- IFNG (interferon gamma): PMID 11121210
- TNF (tumor necrosis factor): PMID 11121210
- IL18 (interleukin 18): PMID 11121210
- NOS1 (nitric oxide synthase 1): PMID 20726721
- PCNA (proliferating cell nuclear antigen): PMID 21931560

Disease: Radiation Injuries, Experimental
Identifier: MESH:D011833
